# negative regulation of receptor internalization

Organism: Bos taurus
Source: Gene Ontology annotations
Aspect: biological process
Evidence codes: IBA biological aspect of ancestor; IEA electronic annotation

Any process that stops, prevents, or reduces the frequency, rate or extent of receptor internalization.

Genes annotated directly (1):
- LRPAP1 (LDL receptor related protein associated protein 1): involved in, IBA; IEA

Genes annotated directly: involved in, IEA (5):
ANKRD13A, ANKRD13B, ANKRD13D, SDCBP, WDR54

Further genes annotated to more specific terms (1):
- UBQLN2 (ubiquilin 2)

Identifier: GO:0002091
Synonyms: down regulation of receptor internalization; down-regulation of receptor internalization; downregulation of receptor internalization
Parent terms: is a regulation of receptor internalization; is a negative regulation of receptor-mediated endocytosis
Regulates: negatively regulates receptor internalization
Child terms with annotated genes: negative regulation of G protein-coupled receptor internalization (1)
